# 11834723-Table1a

Organism: Homo sapiens
Source: Harmonizome dataset GeneSigDB Published Gene Signatures
Set type: PubMedID
Association: gene-PubMedID associations by PubMedID of publication reporting gene signature
Measurement: association by data aggregation

Genes (53):
CDK2, ACAT1, SLC25A20, HLA-C, SERPINA5, LAD1, PEPD, APOA2, SULT1A4, HNF4A, TMC6, HLA-B, PLG, WNT11, PNP, TDO2, AHNAK, ETFDH, TM7SF2, RPS6KA1, BLVRB, C4A, CRAT, GABRE, APOA1,
NAAA, APOC3, IFI30, SLC27A2, NR0B2, LIPA, CTSZ, HTRA2, SLC25A1, PPARA, PYGL, ACSL1, APOC1, ACY1, PRKCZ, PMEPA1, DGAT2, HPD, CORO2A, LPA, CDKN1A, CTSB, HLA-G, APOM, APOE,
BET1, LGALS3, CYP11A1

Study: PMID:11834723
Link: http://genesigdb.org/genesigdb/signaturedetail.jsp?signatureId=11834723-Table1a
